Organism: Homo sapiens
Source: Probes & Drugs

Targets (4):
- CYP1A2 (cytochrome P450 family 1 subfamily A member 2): biochemical pActivity 6.05
- CYP2C19 (cytochrome P450 family 2 subfamily C member 19): biochemical pActivity 5.55
- CYP2C9 (cytochrome P450 family 2 subfamily C member 9): biochemical pActivity 5.0
- CYP3A4 (cytochrome P450 family 3 subfamily A member 4): biochemical pActivity 4.8

Compound: PD229456
